Organism: Canis lupus familiaris
Source: Gene Ontology annotations
Aspect: cellular component
Evidence codes: IBA biological aspect of ancestor; IEA electronic annotation; ISS sequence or structural similarity

Genes annotated directly (3):
- BIRC5 (baculoviral IAP repeat containing 5): is active in, IBA | located in, ISS
- MAD1L1 (mitotic arrest deficient 1 like 1): colocalizes with, IEA | is active in, IBA | located in, IEA
- DYNLT3 (dynein light chain Tctex-type 3): colocalizes with, IEA; ISS

Genes annotated directly: is active in, IBA | located in, IEA (27):
ANAPC16, BUB1, BUB1B, CENPC, CENPH, CENPV, CENPW, CKAP5, CLASP1, CLASP2, DCTN1, GPATCH11, INCENP, LOC100684931, LOC100687713, LOC119868017, MAD2L1, MTBP, NDEL1, PLK1, PLK3, SGO1, SGO2, SKA3, SPOUT1,
TEX14, ZWINT

Genes annotated directly: located in, IEA (54):
ZNF276, TPR, SMC1A, TRAPPC12, KAT8, XPO1, SPAG5, CENPF, RASSF2, CENPE, ZWILCH, CHMP4A, ZW10, ZNF207, BUB3, CHMP1A, KIF18A, CBX5, TTK, SPC25, CHMP7, SUGT1, HJURP, CDC20, PHF2,
NSL1, PLK5, FBXO28, KNL1, SS18L1, SIN3A, MEIKIN, CENPO, WAPL, NUF2, MEAF6, DYNLL1, REC8, APC, CHMP2A, PSEN1, A0A8I3P4A2, DYNC1I1, CHMP2B, A0A8I3P4P5, CHMP4C, NDC80, NDE1, PLK2, TP53BP1,
DSN1, CENPT, CHMP3, CENPI

Genes annotated directly: colocalizes with, IEA (7):
- KIF2C (kinesin family member 2C)
- NEK2 (NIMA related kinase 2)
- NUP107 (nucleoporin 107)
- NUP133 (nucleoporin 133)
- NUP37 (nucleoporin 37)
- NUP85 (nucleoporin 85)
- NUP98 (nucleoporin 98 and 96 precursor)

Genes annotated directly: is active in, IBA (11):
DYNC1LI2, A0A8I3PE27, LOC612779, AFMID, AURKC, LOC119867156, CENPA, AURKA, AURKB, DYNC1LI1, LOC100684434

Further genes annotated to more specific terms (15):
A0A8I3RTC5 CENPK CENPM CENPN CENPQ CENPS CENPU CENPX KNTC1 LOC102154136 MIS12 SKA1 SKA2 SPC24 SPDL1

GO term: kinetochore
A multisubunit complex that is located at the centromeric region of DNA and provides an attachment point for the spindle microtubules.
Identifier: GO:0000776
Synonyms: condensed chromosome kinetochore; condensed nuclear chromosome kinetochore
Parent terms: is a intracellular membraneless organelle; is a supramolecular complex; part of condensed chromosome, centromeric region
Child terms with annotated genes: inner kinetochore (12); outer kinetochore (18); RZZ complex (3)
